Organism: Rattus norvegicus
Source: Alliance of Genome Resources disease annotations
Evidence codes: IEA electronic annotation

Associated genes (1):
- Mipep (mitochondrial intermediate peptidase): implicated via orthology, IEA based on MIPEP (Hsa)

Disease: combined oxidative phosphorylation deficiency 31
A combined oxidative phosphorylation deficiency characterized by global developmental delay, severe hypotonia, and left ventricular non-compaction that has material basis in homozygous or compound heterozygous mutation in the MIPEP gene on chromosome 13q12.12.
Identifier: DOID:0111488
Synonyms: COXPD31; lethal left ventricular non-compaction-seizures-hypotonia-cataract-developmental delay syndrome; MIPEP-related condition
Parent terms: is a autosomal recessive disease; is a combined oxidative phosphorylation deficiency
